GO term: transepithelial water transport
Species: Xenopus laevis
Database: Gene Ontology annotations
Description: The directed movement of water (H2O) from one side of an epithelium to the other.
Identifier: GO:0035377
Parent terms: is a water transport; is a epithelial fluid transport
Aspect: biological process
Evidence codes: ISS sequence or structural similarity

Genes annotated directly (1):
- cftr.L (cystic fibrosis transmembrane conductance regulator L homeolog): acts upstream of or within, ISS
